Calidris alpina: curated Gene Ontology annotations
Source: UniProt-GOA
Evidence codes: ISS sequence or structural similarity

response to lipopolysaccharide (biological process, GO:0032496)
- G3KFK6 (Metallothionein): involved in, ISS

zinc ion binding (molecular function, GO:0008270)
- G3KFK6: enables, ISS
